Organism: Homo sapiens
Source: Harmonizome dataset WikiPathways Pathways 2014
Set type: pathway

Genes (181):
CYP2C9 CYP4F12 SULT2B1 NAT2 NAA20 GLYAT SULT1C4 NDST4 CYP11B2 CYP4X1 GSTM1 SULT1C3 MGST2 CYP46A1 MGST1 LOC100287413 CYP3A43 NAT1 UGT1A4 SULT1A3 SULT1B1 UGT2B7 CYP4F3 ASPNAT GSTO2
AKR1C3 GPX4 CYP2C8 COMT UGT2B4 GSTO1 CYP8B1 CYP7B1 GSTZ1 SULT1A2 AKR1C1 CYP4F22 KCNAB3 SLX1A-SULT1A3 CYP51A1 UGT2A1 GSR CYP2R1 AKR1A1 CYP39A1 AKR1B1 HS3ST6 CYP2C19 UGT1A3 GSTP1
FMO1 HS3ST2 CYP3A7-CYP3A51P UGT1A5 HS6ST2 NDST1 AKR7A3 CHST13 GSTM4 FMO4 NAT8B HS6ST1 CHST12 GSTM3 CYP27B1 NAA50 GSTA3 GAL3ST4 GSTA4 CYP24A1 CYP2W1 FMO5 CYP7A1 GAL3ST1 GSTM2
AKR1C4 TPMT CYP1A2 CYP4F2 CYP2U1 CYP19A1 HS3ST4 GSTM5 GAL3ST2 UGT1A1 MGST3 EPHX1 CHST7 CYP26A1 UGT1A6 CYP26C1 CHST5 GSTA5 NAT8 GAL3ST3 HNMT ZSWIM8-AS1 CYP2F1 AKR1B10 CHST14
GSTK1 CYP2B6 CYP2A13 CYP11B1 CHST4 GSTT1 NAT9 CHST8 NAA40 SULT1A1 AKR7A2 GLYATL1 CHST3 SULT6B1 CYP2S1 UGT1A9 CYP2A7 CYP4F11 HS3ST1 CYP2C18 SULT1C2 AKR1D1 GPX3 UGT1A7 CHST1
BAAT HS6ST3 CHST11 NNMT CYP4B1 UGT2B17 CYP17A1 FMO2 CYP27C1 CYP26B1 GPX2 NAA30 HS2ST1 GSTCD UGT2A2 CHST6 EPHX2 SULT1E1 CYP4V2 CYP20A1 AKR1C2 KCNAB2 KCNAB1 CYP3A7 CHST9
CYP1B1 GSTT2B NDST2 NDST3 GSTT2 UGT2A3 UGT1A10 CYP2J2 CHST2 CYP3A4 CYP11A1 SULT2A1 FMO3 CYP2E1 GLYATL2 CYP2D6 NAT10 SULT4A1 CHST10 CYP4Z1 UGT2B28 HS3ST3A1 SULT1A4 UGT2B11 HS3ST3B1
CYP3A5 NAT14 GSS CYP1A1 CYP21A2 CYP27A1

Gene list: Metapathway biotransformation(Homo sapiens)
Link: http://www.wikipathways.org/instance/WP702_r73516
